Organism: Homo sapiens
Source: Harmonizome dataset GO Biological Process Annotations 2023
Set type: biological process
Association: gene-biological process associations from curated gene annotations
Measurement: association by literature curation

Genes (15):
F12, THBD, GP1BB, FLNA, F13A1, GP1BA, F8, GP5, FGB, APOH, FGA, FBLN1, GP9, F13B, FGG

Gene set: protein activation cascade
A response to a stimulus that consists of a sequential series of modifications to a set of proteins where the product of one reaction acts catalytically in the following reaction. The magnitude of the response is typically amplified at each successive step in the cascade. Modifications typically include proteolysis or covalent modification, and may also include binding events. (Gene Ontology, GO_0072376)
Link: http://amigo.geneontology.org/amigo/term/GO_0072376
